Set: 18614019-TableS4b
Species: Homo sapiens
Database: Harmonizome dataset GeneSigDB Published Gene Signatures
Study: PMID:18614019
Link: http://genesigdb.org/genesigdb/signaturedetail.jsp?signatureId=18614019-TableS4b
Set type: PubMedID
Association: gene-PubMedID associations by PubMedID of publication reporting gene signature
Measurement: association by data aggregation

Genes (345):
ABHD14B, ACTA2, ADGRL1, AFDN, AGPAT4, AGTRAP, AHR, ALOX5, AMOTL1, ANKRD11, ANKRD24, ANP32A, ANP32E, ANXA6, ANXA8, ANXA9, AP3M2, APC, APOBEC1, ARHGEF15, ARHGEF25, ARID1B, ARID2, ARL8A, ASB9,
ASXL2, ATP5IF1, B4GALNT4, BAG2, BAHCC1, BCAR3, BCL2, BCL7A, BDH2, BNC2, BST2, BTBD19, C2orf68, CAND2, CBX6, CCND1, CD9, CDC42, CDCA2, CDK17, CDK6, CELF5, CEP170B, CHD2, CHD9,
CILK1, CLIP3, CNIH2, CNN1, CNN2, CNOT10, CNPY1, CPEB1, CPSF6, CRADD, CREB1, CRIP2, CSNK1A1, CSNK1E, CUEDC1, CYSLTR1, DACT1, DBN1, DCAF8, DCLK2, DCXR, DEF6, DENND1B, DGKA, DMPK,
DMRT1, DNAJC6, DOCK5, DPYS, DSG2, DTNA, DTX4, EFS, EMD, EPB41L4A, EPS8, ERCC5, ETNK1, EXOSC8, EYA1, FAM43A, FEZ1, FHIP2A, FIGN, FKBP9, FLJ22184, FLOT2, GADD45A, GALNT6, GEMIN8,
GJB3, GJB5, GNAS, GNB4, GNL3L, GPT2, GRB10, GRIP1, GSK3B, GTF2IRD1, HAPSTR1, HAS2, HES6, HMGB3, HNF1A, HNRNPR, HOOK3, IER5L, IFT122, IGDCC4, IGF1R, IGSF23, ILDR1, INPP5D, INSR,
IRF2BP2, ITGA9, JMJD6, JPH1, JUNB, KANSL1, KAT2B, KAT5, KCTD15, KIF13A, KIF1C, KLF12, KLF15, KLF4, KLF7, KLHDC2, KLHL42, KMT2A, KMT2E, LATS1, LGI2, LIMA1, LMLN, LPIN1, LPP,
LRRC2, LRRFIP1, MAGI1, MAP3K12, MAP7, MAPK6, MARCKS, MARCKSL1, MARF1, MCOLN1, MDM4, MEG3, METTL27, MEX3A, MFAP3L, MID1, MIR377, MMP14, MMP23B, MMRN2, MOK, MPZL2, MS4A10, MSL1, MTA3,
MTCL2, MTSS1, MTUS1, MYL9, N4BP2L2, NAA20, NAA80, NAPRT, NBN, NCAM1, NCAPD2, NCS1, NEDD4, NEXMIF, NF2, NFATC4, NFKB1, NIBAN3, NKX6-3, NNAT, NONO, NOTCH3, NPEPPS, NPR3, NR2C1,
NRBP2, NSF, NSMAF, ODF2, OR8D4, ORAI3, P2RX7, PABPN1, PAWR, PCDHGA11, PDZD4, PELI2, PHF21A, PHIP, PHLDA2, PHLPP1, PI4K2B, PIMREG, PITPNC1, PLEKHA5, PLEKHG2, PNPLA6, POLK, POMK, PPFIA4,
PPP1CB, PRDX2, PRKCE, PROC, PRPS2, PRSS56, PRUNE1, PSMC2, PSRC1, PSTK, PTBP2, PTGFRN, PTPN14, PTPRS, PTPRVP, RAB23, RAB3GAP2, RAF1, RAI1, RAP1GDS1, RASSF1, RBFOX2, RBMX, REEP3, REV1,
RIMS1, RNF141, RNF170, RPRD2, RPRM, RTKN, SALL1, SBF2, SEMA3E, SEPTIN1, SETBP1, SETD7, SFMBT2, SHLD2, SIK1, SLC1A3, SLC25A36, SLC27A3, SLC38A1, SLC43A2, SLC9B2, SMARCC2, SMO, SNORA73A, SNRNP70,
SNTB2, SOCS2, SORT1, SOX11, SOX4, SPACA4, SRCIN1, SRF, SRGAP2, ST8SIA1, STAR, SYDE1, SYNJ2BP, SYNPO2L, TACC2, TANC1, TANGO6, TERF2, TET3, TFAP2C, THPO, TMEM131L, TMT1A, TOX3, TP53INP1,
TP73, TPM3, TPM4, TRAF3IP2, TRIB3, TRIM67, TRIO, TRO, TRPC2, TRPS1, TSPAN7, TSSK4, TTC28, TTC7B, TTLL6, UAP1L1, UBE2E2, UBR3, UEVLD, USP7, UTRN, VANGL1, VEZF1, VPS36, VSIG10,
VWA3B, WDR35, WHRN, WIPF1, WSCD1, ZBED3, ZBTB10, ZBTB44, ZDBF2, ZFHX3, ZMAT3, ZNF266, ZNF274, ZNF365, ZNF48, ZNF606, ZNF609, ZNF704, ZNF768, ZNF827
